Gene list: Abnormal Cochlear Nerve Morphology MP:0004716
Species: Mus musculus
Database: Enrichr library MGI Mammalian Phenotype Level 4 2024
Set type: genes associated with a phenotype
Resource: http://www.informatics.jax.org/

Genes (11):
Otof Kcnj10 Cacna1d Gabrb3 Igf1 Lama2 Atp2b2 Adgrg6 Ntrk3 Clrn1 Sod1
